Todus todus: curated Gene Ontology annotations
Source: UniProt-GOA
Evidence codes: ISS sequence or structural similarity

mitochondrial inner membrane (cellular component, GO:0005743)
- MT-CYB (Cytochrome b): located in, ISS
